GO term: DNA-binding transcription activator activity, RNA polymerase II-specific
Species: Xenopus laevis
Database: Gene Ontology annotations
Description: A DNA-binding transcription factor activity that activates or increases transcription of specific gene sets transcribed by RNA polymerase II.
Identifier: GO:0001228
Synonyms: RNA polymerase II transcription regulatory region sequence-specific DNA binding transcription factor activity involved in positive regulation of transcription; transcriptional activator activity, RNA polymerase II transcription regulatory region sequence-specific DNA binding
Parent terms: is a DNA-binding transcription factor activity, RNA polymerase II-specific; is a DNA-binding transcription activator activity
Aspect: molecular function
Evidence codes: IDA direct assay; IEA electronic annotation; ISS sequence or structural similarity

Genes annotated directly (1):
- gli1.S (GLI family zinc finger 1 S homeolog): enables, IDA (part of positive regulation of smoothened signaling pathway; occurs in nucleus) PMID:10375510; IDA (part of positive regulation of smoothened signaling pathway) PMID:9584120

Genes annotated directly: enables, IEA (21):
nfyb.L rbpj.L bix1.3.L usf1.S elf3.L ehf.S bix1.L nr1h4.L gcm1.L gcm2.L gcm2.S gabpa.L gabpa.S smad2.L bix1.2.S bix1.S bix1.3.S nfyb.S rbpj.S tfcp2.L gcm1.S

Genes annotated directly: enables, ISS (4):
foxo1.L foxo3.L tcf21.L znf750.L
